Organism: Homo sapiens
Source: Harmonizome dataset HMDB Metabolites of Enzymes
Set type: metabolite
Association: protein-metabolite associations by manual literature curation
Measurement: association by literature curation

Genes (34):
APOA5, LPL, APOE, MTTP, CEL, CETP, CPT1B, APOA1, DGAT2, APOB, MOGAT1, P4HB, PNLIP, APOC3, MOGAT2, MGLL, LIPE, CPT1A, LIPA, LIPC, PNPLA4, CD36, LIPG, SLC27A1, PNLIPRP2,
CPT2, CES1, APOA4, PNLIPRP1, MOGAT3, PLB1, LIPF, DGAT1, PNPLA3

Gene list: TG(20:3(5Z,8Z,11Z)/20:3(5Z,8Z,11Z)/18:4(6Z,9Z,12Z,15Z))
Link: http://www.hmdb.ca/metabolites/HMDB51097
